Organism: Mus musculus
Source: MSigDB 2026.2.Mm, Mammalian Phenotype Ontology

Members (7):
Angptl7 Brd1 Ing5 Mecom Picalm Scmh1 Son

Gene set: MP_ABNORMAL_FETAL_LIVER_HEMATOPOIETIC_PROGENITOR_CELL_MORPHOLOGY
any structural anomaly of a hematopoietic stem cell that resides in the fetal liver
Exact source: MP:0011246
